phosphatase activity
Bos taurus, Gene Ontology annotations

Catalysis of the hydrolysis of a phosphoric monoester, releasing a phosphate.

Identifier: GO:0016791
Synonyms: phosphoric monoester hydrolase activity
Parent terms: is a phosphoric ester hydrolase activity
Child terms with annotated genes: sn-glycerol 1-phosphatase activity (1); acid phosphatase activity (7); alkaline phosphatase activity (6); polynucleotide 5'-phosphatase activity (3); phosphoprotein phosphatase activity (163); nucleotidase activity (14); phosphoglycolate phosphatase activity (1); NADP phosphatase activity (1); carbohydrate phosphatase activity (11); pyridoxal phosphatase activity (3); 10-hydroxy-9-(phosphonooxy)octadecanoate phosphatase activity (1); bisphosphoglycerate 3-phosphatase activity (1); L-phosphoserine phosphatase activity (1); thiamine phosphate phosphatase activity (1); lipid phosphatase activity (17); sn-glycerol 3-phosphatase activity (1); acireductone synthase activity (1); polynucleotide 3'-phosphatase activity (1); glycerol-2-phosphatase activity (1); lysophosphatidic acid phosphatase activity (4); phosphocholine phosphatase activity (1); phosphoethanolamine phosphatase activity (2); inositol phosphate phosphatase activity (16); phosphatidylinositol phosphate phosphatase activity (28); 3',5'-nucleotide bisphosphate phosphatase activity (1); NADPH phosphatase activity (1); fructose-1-phosphatase activity (2); RNA 2',3'-cyclic phosphatase activity (2); RNA 2'-phosphatase activity (1); pseudouridine 5'-phosphatase activity (1)
Aspect: molecular function
Evidence codes: IBA biological aspect of ancestor; IEA electronic annotation; ISS sequence or structural similarity

Genes annotated directly (10):
- PPP1CA (protein phosphatase 1 catalytic subunit alpha): enables, ISS; IEA
- PPP1CC (protein phosphatase 1 catalytic subunit gamma): enables, ISS
- PPP1CB (protein phosphatase 1 catalytic subunit beta): enables, ISS
- DUSP11 (dual specificity phosphatase 11): enables, IEA; ISS
- SACM1L (SAC1 like phosphatidylinositide phosphatase): enables, IEA; ISS
- HDHD2 (haloacid dehalogenase like hydrolase domain containing 2): enables, IEA; IBA
- ACP3 (acid phosphatase 3): enables, ISS
- PHOSPHO2 (phosphatase, orphan 2): enables, IEA; IBA
- LHPP (phospholysine phosphohistidine inorganic pyrophosphate phosphatase): enables, IEA; IBA
- DUSP18 (dual specificity phosphatase 18): enables, IEA; ISS

Genes annotated directly: enables, IEA (49):
INPP5B, CTDSPL2, PUDP, PTEN, PGP, LOC100125266, INPP5K, DUSP16, INPP4B, A0A3Q1MCB1, CTDSP1, MDP1, SYNJ2, FIG4, INPP5J, DUSP26, PHOSPHO1, INPP5D, INPP5A, MINPP1, CTDSP2, OCRL, DUSP12, LOC528262, PTPRM,
DUSP29, SSH1, DUSP10, INPP5E, CTDNEP1, ALPL, FBP1, FBP2, INPPL1, INPP5F, PXYLP1, PTPRJ, ALPI, SSH2, LOC516736, PDXP, SSH3, DUSP13B, SYNJ1, DUSP8, DUSP5, CTDSPL, DUSP23, LOC516378

Genes annotated directly: enables, IBA (6):
NT5DC2, NT5DC1, DCPH1, PANK4, NT5DC3, PTPDC1

Further genes annotated to more specific terms (187):
ACP1, ACP2, ACP5, ACP6, ACP7, ANGEL1, ANGEL2, BCKDK, BPNT1, BPNT2, CDC14A, CDC14B, CDC25A, CDC25B, CDC25C, CDKN3, CPPED1, CTDP1, DNAJC6, DUSP1, DUSP14, DUSP15, DUSP19, DUSP2, DUSP21,
DUSP22, DUSP28, DUSP3, DUSP4, DUSP6, DUSP7, DUSP9, DXO, E1BAB2, ENOPH1, ENPP3, EPHX2, EPM2A, EYA1, EYA2, EYA3, EYA4, G6PC1, G6PC2, G6PC3, GAK, HDDC2, HTT, ILKAP, IMPA1,
IMPA2, INPP1, INPP4A, LCK, LOC101903026, LOC101905992, LOC101906111, LOC112441581, LOC112441582, LOC112445820, LOC526769, LOC534181, LPIN1, LPIN2, LPIN3, MTM1, MTMR1, MTMR14, MTMR2, MTMR3, MTMR4, MTMR6, MTMR7, MTMR8, NOCT,
NT5C, NT5C1A, NT5C1B, NT5C2, NT5C3A, NT5E, NT5M, PALD1, PDP1, PDP2, PFKFB1, PFKFB2, PFKFB3, PGAM5, PHLPP1, PHLPP2, PHPT1, PIP4P1, PIP4P2, PLPP1, PLPP2, PLPP3, PLPP4, PLPP5, PLPP6,
PLPP7, PLPPR1, PLPPR2, PLPPR4, PLPPR5, PNKP, PP2D1, PPA1, PPA2, PPEF1, PPEF2, PPM1A, PPM1B, PPM1D, PPM1E, PPM1F, PPM1G, PPM1H, PPM1J, PPM1K, PPM1L, PPM1M, PPM1N, PPP1R3D, PPP1R3E,
PPP2CA, PPP2CB, PPP3CA, PPP3CB, PPP3CC, PPP4C, PPP5C, PPP6C, PPTC7, PSPH, PTP4A2, PTP4A3, PTPN1, PTPN11, PTPN12, PTPN13, PTPN14, PTPN18, PTPN2, PTPN20, PTPN21, PTPN22, PTPN23, PTPN3, PTPN4,
PTPN5, PTPN6, PTPN7, PTPN9, PTPRA, PTPRB, PTPRC, PTPRD, PTPRE, PTPRF, PTPRG, PTPRH, PTPRK, PTPRN2, PTPRO, PTPRQ, PTPRR, PTPRS, PTPRT, PTPRU, PTPRV, PTPRZ1, RIPK1, RNGTT, RPAP2,
RPRD1B, SGPP1, SGPP2, SSU72, STYXL2, TAB1, TIGAR, TIMM50, TNS2, TNS3, UBASH3B, UBLCP1
